NONMMUG004448
Mus musculus, miEAA, NPInter mature

microRNAs (14):
- mmu-miR-130b-3p
- mmu-miR-135a-5p
- mmu-miR-135b-5p
- mmu-miR-199a-5p
- mmu-miR-199b-5p
- mmu-miR-301a-3p
- mmu-miR-301b-3p
- mmu-miR-490-3p
- mmu-miR-6341
- mmu-miR-6382
- mmu-miR-6389
- mmu-miR-721
- mmu-miR-7239-3p
- mmu-miR-760-3p
